Compounds and their targets, Probes & Drugs
Organism: Homo sapiens

PD146342: ICAM1 (biochemical pActivity 7.28); ITGAL (biochemical pActivity 7.28); ITGB2 (biochemical pActivity 7.28)
PD145551: ICAM1 (biochemical pActivity 7.29); ITGAL (biochemical pActivity 7.29); ITGB2 (biochemical pActivity 7.29)
PD147802: ICAM1 (biochemical pActivity 7.29); ITGAL (biochemical pActivity 7.29); ITGB2 (biochemical pActivity 7.29)
PD145628: ICAM1 (biochemical pActivity 7.34); ITGAL (biochemical pActivity 7.34); ITGB2 (biochemical pActivity 7.34)
PD147576: ICAM1 (biochemical pActivity 7.35); ITGAL (biochemical pActivity 7.35); ITGB2 (biochemical pActivity 7.35)
PD145727: ICAM1 (biochemical pActivity 7.37); ITGAL (biochemical pActivity 7.37); ITGB2 (biochemical pActivity 7.37)
PD129483: ICAM1 (biochemical pActivity 7.3; cellular pActivity 6.6); ITGAL (biochemical pActivity 7.3; cellular pActivity 6.6); ITGB2 (biochemical pActivity 7.3; cellular pActivity 6.6)
PD147303: ICAM1 (biochemical pActivity 7.47); ITGAL (biochemical pActivity 7.47); ITGB2 (biochemical pActivity 7.47)
PD146658: ICAM1 (biochemical pActivity 7.55); ITGAL (biochemical pActivity 7.55); ITGB2 (biochemical pActivity 7.55)
PD146846: ICAM1 (biochemical pActivity 7.58); ITGAL (biochemical pActivity 7.58); ITGB2 (biochemical pActivity 7.58)
PD147593: ICAM1 (biochemical pActivity 7.62); ITGAL (biochemical pActivity 7.62); ITGB2 (biochemical pActivity 7.62)
PD147500: ICAM1 (biochemical pActivity 7.64); ITGAL (biochemical pActivity 7.64); ITGB2 (biochemical pActivity 7.64)
PD146107: ICAM1 (biochemical pActivity 7.72); ITGAL (biochemical pActivity 7.72); ITGB2 (biochemical pActivity 7.72)
PD146149: ICAM1 (biochemical pActivity 7.75); ITGAL (biochemical pActivity 7.75); ITGB2 (biochemical pActivity 7.75)
PD147824: ICAM1 (biochemical pActivity 7.75); ITGAL (biochemical pActivity 7.75); ITGB2 (biochemical pActivity 7.75)
BIRT 377: ICAM1 (biochemical pActivity 7.7; cellular pActivity 7.58); ITGAL (biochemical pActivity 7.7; cellular pActivity 7.58); ITGB2 (biochemical pActivity 7.7; cellular pActivity 7.58)
PD147086: ICAM1 (biochemical pActivity 7.96); ITGAL (biochemical pActivity 7.96); ITGB2 (biochemical pActivity 7.96)
PD147662: ICAM1 (biochemical pActivity 8.01); ITGAL (biochemical pActivity 8.01); ITGB2 (biochemical pActivity 8.01)
PD147140: ICAM1 (biochemical pActivity 8.02); ITGAL (biochemical pActivity 8.02); ITGB2 (biochemical pActivity 8.02)
PD147714: ICAM1 (biochemical pActivity 8.05); ITGAL (biochemical pActivity 8.05); ITGB2 (biochemical pActivity 8.05)
PD147680: ICAM1 (biochemical pActivity 8.15); ITGAL (biochemical pActivity 8.15); ITGB2 (biochemical pActivity 8.15)
PD145483: ICAM1 (biochemical pActivity 8.27); ITGAL (biochemical pActivity 8.27); ITGB2 (biochemical pActivity 8.27)
PD145805: ICAM1 (biochemical pActivity 8.36); ITGAL (biochemical pActivity 8.36); ITGB2 (biochemical pActivity 8.36)
PD147168: ICAM1 (biochemical pActivity 8.4); ITGAL (biochemical pActivity 8.4); ITGB2 (biochemical pActivity 8.4)
PD146343: ICAM1 (biochemical pActivity 8.41); ITGAL (biochemical pActivity 8.41); ITGB2 (biochemical pActivity 8.41)
PD146931: ICAM1 (biochemical pActivity 8.43); ITGAL (biochemical pActivity 8.43); ITGB2 (biochemical pActivity 8.43)
PD147328: ICAM1 (biochemical pActivity 8.47); ITGAL (biochemical pActivity 8.47); ITGB2 (biochemical pActivity 8.47)
PD147796: ICAM1 (biochemical pActivity 8.47); ITGAL (biochemical pActivity 8.47); ITGB2 (biochemical pActivity 8.47)
PD145226: ICAM1 (biochemical pActivity 8.49); ITGAL (biochemical pActivity 8.49); ITGB2 (biochemical pActivity 8.49)
PD145545: ICAM1 (biochemical pActivity 8.52); ITGAL (biochemical pActivity 8.52); ITGB2 (biochemical pActivity 8.52)
PD145685: ICAM1 (biochemical pActivity 8.6); ITGAL (biochemical pActivity 8.6); ITGB2 (biochemical pActivity 8.6)
PD147892: ICAM1 (biochemical pActivity 8.6); ITGAL (biochemical pActivity 8.6); ITGB2 (biochemical pActivity 8.6)
PD147281: ICAM1 (biochemical pActivity 8.62); ITGAL (biochemical pActivity 8.62); ITGB2 (biochemical pActivity 8.62)
PD145540: ICAM1 (biochemical pActivity 8.68); ITGAL (biochemical pActivity 8.68); ITGB2 (biochemical pActivity 8.68)
PD145937: ICAM1 (biochemical pActivity 8.7); ITGAL (biochemical pActivity 8.7); ITGB2 (biochemical pActivity 8.7)
PD147102: ICAM1 (biochemical pActivity 8.74); ITGAL (biochemical pActivity 8.74); ITGB2 (biochemical pActivity 8.74)
PD005142: ICAM1 (biochemical pActivity 8.77); ITGAL (biochemical pActivity 8.77); ITGB2 (biochemical pActivity 8.77)
PD146132: ICAM1 (biochemical pActivity 8.85); ITGAL (biochemical pActivity 8.85); ITGB2 (biochemical pActivity 8.85)
PD146539: ICAM1 (biochemical pActivity 8.85); ITGAL (biochemical pActivity 8.85); ITGB2 (biochemical pActivity 8.85)
PD147424: ICAM1 (biochemical pActivity 8.85); ITGAL (biochemical pActivity 8.85); ITGB2 (biochemical pActivity 8.85)
